Organism: Aspergillus nidulans FGSC A4
Source: Gene Ontology annotations
Aspect: molecular function
Evidence codes: IEA electronic annotation

Genes annotated directly (1):
- dus3: enables, IEA

GO term: tRNA-dihydrouridine47 synthase activity
Catalysis of the reaction: a 5,6-dihydrouracil47 in tRNA + NAD(P) = H+ + a uracil47 in tRNA + NAD(P)H.
Identifier: GO:0102265
Parent terms: is a tRNA dihydrouridine synthase activity
